Organism: Homo sapiens
Source: Harmonizome dataset GO Biological Process Annotations 2023
Set type: biological process
Association: gene-biological process associations from curated gene annotations
Measurement: association by literature curation

Genes (21):
- BMP4 (bone morphogenetic protein 4)
- ESR1 (estrogen receptor 1)
- HIF1A (hypoxia inducible factor 1 subunit alpha)
- LILRB4 (leukocyte immunoglobulin like receptor B4)
- NCOR1 (nuclear receptor corepressor 1)
- NCOR2 (nuclear receptor corepressor 2)
- NFATC3 (nuclear factor of activated T cells 3)
- NFATC4 (nuclear factor of activated T cells 4)
- NFIB (nuclear factor I B)
- PDGFB (platelet derived growth factor subunit B)
- POU5F1 (POU class 5 homeobox 1)
- PPARA (peroxisome proliferator activated receptor alpha)
- PPARD (peroxisome proliferator activated receptor delta)
- PPARG (peroxisome proliferator activated receptor gamma)
- RARA (retinoic acid receptor alpha)
- RELA (RELA proto-oncogene, NF-kB subunit)
- REST (RE1 silencing transcription factor)
- SOX9 (SRY-box transcription factor 9)
- SRF (serum response factor)
- TGFB1 (transforming growth factor beta 1)
- ZNF512B (zinc finger protein 512B)

Set: negative regulation of miRNA transcription
Link: http://amigo.geneontology.org/amigo/term/GO_1902894
